NLE1 (Homo sapiens): relations recorded in curated interaction databases

NLE1 interacts with ADARB1 (BioGRID) [PMID 33961781]; APOBEC3C (BioGRID) [PMID 33961781]; ARID2 (BioGRID) [PMID 37689310]; BAZ2A (BioGRID) [PMID 37689310]; BAZ2B (BioGRID) [PMID 37689310]; BCORL1 (BioGRID) [PMID 37689310]; BLM (BioGRID) [PMID 37689310]; BOP1 (BioGRID) [PMID 37689310]; BRIX1 (BioGRID) [PMID 37689310]; BUB3 (BioGRID) [PMID 37689310]; BUD13 (BioGRID) [PMID 37689310]; CBX8 (BioGRID) [PMID 37689310]; CCDC137 (BioGRID) [PMID 37689310]; CCDC86 (BioGRID) [PMID 37689310]; CCND1 (BioGRID) [PMID 33854235]; CCNF (BioGRID) [PMID 36114006]; CCT2 (BioGRID) [PMID 26472760, 33961781]; CCT4 (BioGRID) [PMID 26472760]; CCT5 (BioGRID) [PMID 26472760, 33961781]; CCT6A (BioGRID) [PMID 26472760]; CCT7 (BioGRID) [PMID 26472760]; CD2BP2 (BioGRID) [PMID 37689310]; CDK11B (BioGRID) [PMID 37689310]; CDK12 (BioGRID) [PMID 37689310]; CEBPZ (BioGRID) [PMID 37689310].
NLE1 interacts with CENPC (BioGRID) [PMID 37689310]; CHD3 (BioGRID) [PMID 37689310]; CHMP4B (IntAct/BioGRID) [PMID 26496610]; CHRM5 (IntAct/BioGRID) [PMID 28298427]; CLSPN (BioGRID) [PMID 37689310]; CNBP (IntAct/BioGRID) [PMID 28514442, 33961781]; CPSF1 (BioGRID) [PMID 37689310]; CUL3 (IntAct/BioGRID) [PMID 21145461]; CYCS (BioGRID) [PMID 26344197]; DDX17 (BioGRID) [PMID 37689310]; DDX24 (BioGRID) [PMID 37689310]; DDX27 (BioGRID) [PMID 37689310]; DDX31 (BioGRID) [PMID 37689310]; DERL1 (BioGRID) [PMID 37689310]; DKC1 (BioGRID) [PMID 37689310]; DNAJB6 (BioGRID) [PMID 33957083]; DNAJC9 (BioGRID) [PMID 33957083]; DSP (BioGRID) [PMID 37689310]; EBNA1BP2 (BioGRID) [PMID 37689310]; ELAVL1 (BioGRID) [PMID 37689310]; ESR2 (BioGRID) [PMID 29509190]; EWSR1 (IntAct/BioGRID/HPRD) [PMID 16189514]; FLNA (BioGRID) [PMID 37689310]; FTH1 (BioGRID) [PMID 37689310]; GAPDH (BioGRID) [PMID 37689310].
NLE1 interacts with GATAD2A (BioGRID) [PMID 37689310]; GBE1 (BioGRID) [PMID 26344197]; GNB2 (BioGRID) [PMID 37689310]; GNL2 (BioGRID) [PMID 33961781, 37689310]; GNL3 (BioGRID) [PMID 33961781, 37689310]; GPATCH1 (BioGRID) [PMID 37689310]; GPATCH4 (IntAct/BioGRID) [PMID 28514442, 33961781, 37689310]; GTPBP4 (BioGRID) [PMID 37689310]; H2AB2 (BioGRID) [PMID 33961781]; H2AB3 (BioGRID) [PMID 33961781]; HEATR1 (BioGRID) [PMID 37689310]; HNRNPH3 (BioGRID) [PMID 26344197]; IFI16 (BioGRID) [PMID 25693804]; IGHMBP2 (IntAct/BioGRID) [PMID 28514442, 33961781]; JUN (IntAct) [PMID 25609649]; KANSL1 (BioGRID) [PMID 37689310]; KANSL3 (BioGRID) [PMID 37689310]; KIF20B (BioGRID) [PMID 37689310]; KNL1 (BioGRID) [PMID 37689310]; KRI1 (BioGRID) [PMID 37689310]; LLPH (BioGRID) [PMID 33961781]; LRWD1 (BioGRID) [PMID 37689310]; LYAR (BioGRID) [PMID 33961781]; MACROH2A2 (IntAct/BioGRID) [PMID 28514442]; MAGEB2 (BioGRID) [PMID 33961781].
NLE1 interacts with MAP1LC3B (BioGRID) [PMID 33545068]; MBNL1 (BioGRID) [PMID 37689310]; MCCC2 (BioGRID) [PMID 37689310]; MDN1 (BioGRID) [PMID 26601951, 37689310]; MECP2 (IntAct/BioGRID) [PMID 28514442, 33961781]; MED6 (BioGRID) [PMID 37689310]; METTL14 (BioGRID) [PMID 36597993]; MIS18BP1 (BioGRID) [PMID 37689310]; MKI67 (BioGRID) [PMID 37689310]; MPHOSPH10 (BioGRID) [PMID 37689310]; MTHFD1 (BioGRID) [PMID 26344197]; MTREX (BioGRID) [PMID 26344197]; MYBBP1A (BioGRID) [PMID 33961781]; MYC (BioGRID) [PMID 29467282, 36424410]; NCOR2 (BioGRID) [PMID 37689310]; NEPRO (BioGRID) [PMID 37689310]; NFRKB (BioGRID) [PMID 37689310]; NIFK (IntAct/BioGRID) [PMID 26186194, 28514442, 33961781, 37689310]; NOC2L (BioGRID) [PMID 37689310]; NOC3L (BioGRID) [PMID 37689310]; NOL10 (BioGRID) [PMID 37689310]; NOL11 (BioGRID) [PMID 37689310]; NOL12 (IntAct/BioGRID) [PMID 26186194, 28514442]; NOL6 (BioGRID) [PMID 37689310]; NOP14 (BioGRID) [PMID 37689310].
NLE1 interacts with NOP9 (IntAct/BioGRID) [PMID 26496610]; NPAT (BioGRID) [PMID 37689310]; NPM1 (BioGRID) [PMID 33961781]; NPM3 (BioGRID) [PMID 33961781]; NSA2 (IntAct/BioGRID) [PMID 26186194, 28514442, 33961781, 37689310]; OBSL1 (BioGRID) [PMID 24711643]; OPTN (BioGRID) [PMID 33545068]; PAPOLG (BioGRID) [PMID 37689310]; PCCB (BioGRID) [PMID 37689310]; PDCD11 (BioGRID) [PMID 37689310]; PHB2 (BioGRID) [PMID 37689310]; PLEKHA4 (BioGRID) [PMID 31091453]; PLEKHO1 (IntAct/BioGRID) [PMID 28514442, 33961781]; PNMA8A (BioGRID) [PMID 33961781]; PPHLN1 (BioGRID) [PMID 37689310]; PREX1 (BioGRID) [PMID 37689310]; PRKN (BioGRID) [PMID 35256949, 35509820]; PRKRA (BioGRID) [PMID 33961781]; PRM2 (BioGRID) [PMID 33961781]; PRNP (BioGRID) [PMID 36543142]; PUM3 (BioGRID) [PMID 37689310]; PURG (BioGRID) [PMID 33961781]; RACK1 (BioGRID) [PMID 37689310]; RARA (BioGRID) [PMID 33961781]; RBBP6 (BioGRID) [PMID 37689310].
NLE1 interacts with RBL1 (BioGRID) [PMID 37689310]; RBM11 (BioGRID) [PMID 37689310]; RBM14 (BioGRID) [PMID 37689310]; RBM28 (BioGRID) [PMID 37689310]; RBM34 (BioGRID) [PMID 37689310]; RBM4 (IntAct/BioGRID) [PMID 28514442, 33961781]; RBM4B (BioGRID) [PMID 33961781]; RECQL5 (BioGRID) [PMID 37689310]; REXO4 (BioGRID) [PMID 37689310]; RIGI (BioGRID) [PMID 32513696]; RNPS1 (BioGRID) [PMID 37689310]; RPF2 (BioGRID) [PMID 37689310]; RPL11 (BioGRID) [PMID 37689310]; RPL13A (BioGRID) [PMID 33961781, 37689310]; RPL14 (BioGRID) [PMID 33961781]; RPL15 (IntAct/BioGRID) [PMID 28514442, 33961781]; RPL18 (IntAct/BioGRID) [PMID 28514442, 33961781]; RPL27A (BioGRID) [PMID 37689310]; RPL28 (BioGRID) [PMID 33961781]; RPL3 (BioGRID) [PMID 37689310]; RPL30 (IntAct/BioGRID) [PMID 28514442, 33961781]; RPL35A (BioGRID) [PMID 37689310]; RPL5 (BioGRID) [PMID 37689310]; RPL7A (BioGRID) [PMID 37689310]; RPL9 (BioGRID) [PMID 37689310].
NLE1 interacts with RPL9P7 (BioGRID) [PMID 37689310]; RPL9P8 (BioGRID) [PMID 37689310]; RPS11 (BioGRID) [PMID 37689310]; RPS14 (BioGRID) [PMID 37689310]; RPS25 (BioGRID) [PMID 37689310]; RPS3 (BioGRID) [PMID 37689310]; RPS4X (BioGRID) [PMID 37689310]; RPS9 (BioGRID) [PMID 37689310]; RRP15 (BioGRID) [PMID 37689310]; RRP1B (IntAct/BioGRID) [PMID 20926688, 37689310]; RRS1 (BioGRID) [PMID 37689310]; RSF1 (BioGRID) [PMID 37689310]; RSL1D1 (BioGRID) [PMID 37689310]; SENP1 (BioGRID) [PMID 37689310]; SENP6 (BioGRID) [PMID 37689310]; SETD2 (BioGRID) [PMID 37689310]; SF3B3 (BioGRID) [PMID 37689310]; SGO2 (BioGRID) [PMID 37689310]; SIRT7 (BioGRID) [PMID 22586326]; SMTN (BioGRID) [PMID 37689310]; SON (BioGRID) [PMID 37689310]; SPAG7 (BioGRID) [PMID 26344197]; SPEN (BioGRID) [PMID 37689310]; SPTY2D1 (BioGRID) [PMID 37689310]; SRPK3 (BioGRID) [PMID 33961781].
NLE1 interacts with SRRM1 (BioGRID) [PMID 37689310]; SRRM2 (BioGRID) [PMID 37689310]; SRSF3 (BioGRID) [PMID 33961781]; SRSF5 (BioGRID) [PMID 33961781]; SSRP1 (BioGRID) [PMID 37689310]; STAU1 (BioGRID) [PMID 29395067]; SUPT16H (BioGRID) [PMID 37689310]; SURF6 (BioGRID) [PMID 37689310]; TAF4 (BioGRID) [PMID 37689310]; TCOF1 (BioGRID) [PMID 37689310]; THAP7 (IntAct/BioGRID) [PMID 26186194, 28514442, 33961781]; TOP2A (BioGRID) [PMID 37689310]; TOP2B (BioGRID) [PMID 37689310]; TOP3B (BioGRID) [PMID 35748872]; TOPBP1 (BioGRID) [PMID 37689310]; TRIM25 (BioGRID) [PMID 29117863]; TRIM28 (BioGRID) [PMID 29955894]; TRIM67 (BioGRID) [PMID 36215168]; TRMT1L (BioGRID) [PMID 37689310]; USP36 (BioGRID) [PMID 37689310]; WDR36 (BioGRID) [PMID 37689310]; WDR5 (BioGRID) [PMID 17041588]; WRNIP1 (BioGRID) [PMID 37689310]; YEATS2 (BioGRID) [PMID 37689310]; ZC3H13 (BioGRID) [PMID 37689310].
NLE1 interacts with ZMYM4 (BioGRID) [PMID 37689310]; ZNF280C (BioGRID) [PMID 37689310]; ZNF532 (BioGRID) [PMID 37689310].